microRNA set: ARID3A
Species: Homo sapiens
Database: miEAA, miRTarBase mature

microRNAs (51):
hsa-let-7a-5p, hsa-let-7b-5p, hsa-let-7c-5p, hsa-let-7d-5p, hsa-let-7e-5p, hsa-let-7f-5p, hsa-let-7g-5p, hsa-let-7i-5p, hsa-miR-1238-3p, hsa-miR-125a-5p, hsa-miR-125b-5p, hsa-miR-1277-5p, hsa-miR-129-5p, hsa-miR-130b-5p, hsa-miR-148a-3p, hsa-miR-148b-3p, hsa-miR-152-3p, hsa-miR-1909-3p, hsa-miR-190a-3p, hsa-miR-202-3p, hsa-miR-30a-5p, hsa-miR-30b-5p, hsa-miR-30c-5p, hsa-miR-30d-5p, hsa-miR-30e-5p,
hsa-miR-3140-3p, hsa-miR-3171, hsa-miR-425-3p, hsa-miR-4458, hsa-miR-4500, hsa-miR-4691-5p, hsa-miR-4753-3p, hsa-miR-484, hsa-miR-5011-5p, hsa-miR-5193, hsa-miR-556-3p, hsa-miR-6083, hsa-miR-6132, hsa-miR-660-3p, hsa-miR-670-3p, hsa-miR-6722-3p, hsa-miR-6749-3p, hsa-miR-6757-5p, hsa-miR-6792-3p, hsa-miR-6809-3p, hsa-miR-6836-5p, hsa-miR-6885-3p, hsa-miR-7856-5p, hsa-miR-8485, hsa-miR-98-5p,
hsa-miR-99b-5p
